Organism: Homo sapiens
Source: Enrichr library ENCODE TF ChIP-seq 2015
Set type: target genes near binding peaks of a transcription factor in ChIP experiments
Resource: http://genome.ucsc.edu/ENCODE/downloads.html

Genes (2689):
WDR31, LLPH, NQO2, PABIR1, SLC12A4, MRPS24, CCL4, ZNF23, ACTR10, EOLA1, GET4, ZMPSTE24, NQO1, CGRRF1, SLC30A6, PER1, SPMIP4, ZNF451, ARMCX2, PGAM1, TUBGCP4, CCDC34, RBBP9, EOLA2, PTPRC,
MRPL22, FRMD8, YPEL1, HARS2, EPOP, STRADA, CCDC80, MIR3928, CYRIB, MRGBP, MPI, TAF6L, PARPBP, SLU7, GTF2H1, CCDC28A, FRAT1, TICRR, LARS2, AKAP8L, VCF1, GOLGB1, IMMP1L, KBTBD7, SP2,
ETF1, TIMM10, CYP51A1, MAPK8IP3, RUVBL1, MAD2L1BP, ELMOD3, ZNF808, DUS4L, FAM193B, EPHX1, FNDC3B, ARHGEF18, LOC100507086, ALKBH1, YIF1A, ZNF783, ENO2, MAST2, GFER, DNASE2, POLR1H, FBXW9, FAM90A1, DPH7,
ALG12, LY9, TBC1D10C, CD2AP, C12orf57, SMNDC1, GPAT4, USP5, LOC730101, RABL6, VPS33A, ENGASE, CRLS1, VTA1, NOC3L, CEBPA, VTI1B, EBI3, PCYOX1, HYPK, MRPL21, STX12, PSMB6, GSTM4, TAX1BP3,
ZNF382, TIGD4, LOC100287765, PSMD4, GRWD1, MLH1, GCC1, MIR1181, SLC35E2B, ICAM3, FCSK, PARP1, MOB1B, OXSM, FAM218A, LOC284408, MARCHF2, LCA5, MTHFSD, UTP25, ZNF773, ENDOD1, INIP, RIPK2, TRNAU1AP,
LOC283710, OGFR, ARFGAP1, LEO1, LOC257396, PSMC1, UBE2D1, TICAM1, MANEAL, LPAR2, ZNF417, SUCLA2, ABHD13, DBR1, ZBTB26, NEIL2, ZNF347, CBX4, GSAP, ABRAXAS1, ABHD17C, BRF2, RHNO1, USP51, ZSCAN30,
AKAP9, MRPL43, RPL21, RPF2, CNOT1, C7orf25, PREP, ZSCAN16, ARMC7, PDAP1, LETM1, NBEAL2, DZIP1, ZNF845, SEC24B, NT5DC3, ENTREP3, RGP1, NF2, TARDBP, ARB2A, ECE1, PIK3AP1, STX16-NPEPL1, TMEM143,
TBP, DYRK3, MNDA, SAT2, PHF6, YEATS2, DPP7, THSD1P1, C6orf52, MIR4479, TTC39C, ZNF35, PANK4, TWSG1, CDADC1, MCU, ILKAP, SRFBP1, TEFM, MAFG-AS1, ERRFI1, CDC23, C17orf58, USP15, THEMIS2,
PTRH2, KCNN3, CLK2, HSP90AA1, UPF3B, FSAF1, CBLL1, CCDC22, RPL35A, AGO1, APMAP, TRAM2, SGSM3, FAM117A, TTI1, MIER3, CREBL2, ZNF197, CCL4L1, GTF2F2, PIEZO1, KYNU, PARP10, FKBP1A, CD68,
BET1, GOLIM4, TMEM94, CCZ1B, DNAJC30, ECD, LOC646626, CIAO1, LOC100272228, INO80, TRAPPC11, LAMC1, CEBPZ, VPS37A, ZBED11, ANKZF1, FEM1B, PLPBP, USP20, VPS26B, MRPS34, TM7SF3, ZC3H11A, PSKH1, TMEM248,
CPSF4, DDX19A, SLC52A2, BLCAP, KDM4A, VPS33B, LOC728752, MAP2K1, MIEF1, TESK2, SNRPA1, CHKA, ARAP2, SEC11C, ZNF594, TSR3, PPP6R3, NDUFB3, MIR3138, UBE2E3, IPO8, ZNF266, C1orf35, NAMPT, RAB3D,
TOR1B, ALG14, TRMT44, MAVS, AP1AR, THOP1, PPM1G, NUCB2, FASTKD3, ZSWIM3, SH3GL1, ZC2HC1A, GTSF1, SENP2, KIF15, NUDT8, MBD5, CITED2, EIF4H, LOC100506428, SEMA7A, RAB18, DNAL1, NBAS, PCMT1,
PRR13, PSMD6, TMEM169, NSRP1, ZNF408, ZNF709, FAM27C, RALGAPB, C5orf63, GATC, MRE11, PGAP3, PEX16, AKR1A1, MPP1, HOXB4, ADAM22, ZNF461, MBD4, EIF4G3, ARL6IP1, HERC2P2, DVL2, RFX5, DDX31,
PDK3, SERPINE1, PDP2, APH1B, GTF2H2C, GIMAP1-GIMAP5, PCYOX1L, ERGIC3, DNAJB9, FLJ34208, INPP4A, ADSL, ZNF573, SNHG7, GGH, LOC100506866, IQGAP2, VPS51, DGAT1, TXNDC11, GBF1, RNF41, PRDM1, FBXL17, SPIN3,
ARFIP2, NPLOC4, UFSP2, ATP6V1C1, ARSG, DCAF6, ZSWIM1, MAGEH1, CLTC, CCL4L2, SAP30L-AS1, POP1, EIF1AX, BRMS1, SDF4, ZNF136, MRPL44, LOC644656, LOC100289230, PSME3IP1, ZBTB49, MIR645, POM121C, BAG3, TRIT1,
GLB1L, LAMTOR4, METTL18, CDKAL1, DRAP1, RACGAP1, AMACR, URB1-DT, GEMIN2, COQ10B, GSTK1, MAF1, ZNF526, ARL5B, BCKDHB, UBE2J2, YARS1, ACADSB, GLCE, PANX1, GLYCTK, VWA8, PPP1CA, NUP107, DDB2,
MED28, TTC21B, UTP3, SDR42E1, ZFP37, SRP68, THAP5, WDR70, APEH, TSPYL2, NDRG3, GTPBP10, XPR1, ZNF271P, TXNL4A, INTS5, PIGK, NAA25, AOPEP, AGK, DTWD1, LOC100505549, KCTD10, ELP3, RNF25,
JADE2, DCP1A, FECH, EPM2AIP1, ARFGEF2, GUSBP1, DHODH, KHSRP, HDAC1, ATG10, SLC25A12, STMP1, SMAD3, VAMP4, RAB11FIP3, BRICD5, CPD, CEP170, PI4K2A, FCF1, ZNF707, CCDC9, GNPTG, HS2ST1, ZNF354B,
DHX57, ARL14EP, COX8A, BTBD19, RBM45, CNOT11, RANBP6, PRDX2, ROGDI, AREL1, PDCD11, TRMT2A, TYW3, B3GNT9, GNB2, MTO1, CPOX, DIS3L2, YKT6, HARS1, EFCAB11, GTF2A2, MMUT, RAB1B, ZNG1E,
RAD18, CLCN4, SC5D, POLR2I, STRAP, SPATA20, PIK3C3, SNTB2, GLDC, LOC100505666, MMACHC, ZNF71, ZNF37A, COG8, PROSER1, MRPL35, ZMAT3, DDX54, RFT1, ZNF182, FOXN2, EXOC5, TIMM22, PRCP, PPP2R5A,
KLHL25, TPST2, STOML1, TBC1D7, AZI2, FA2H, RWDD1, TCIRG1, TMEM147, LOC100286844, BFAR, UTP6, FGL2, SLC25A23, SH3RF1, PGM2, CSNK1G3, RAB12, DDX5, SKP1, NFX1, XRCC4, PDXDC1, PIK3R6, ELOA,
CCDC138, HIF1AN, TBC1D19, HEXA-AS1, SNAPC1, ETHE1, LOC220729, KIAA0825, LOC100271836, LMAN2L, PDHA1, CDK5RAP1, GTF3C4, TUT4, MED27, NDC80, LOC399815, GATD3, DCK, COA7, ALDOC, COX16, HMOX1, TMEM41B, FCHSD1,
BLTP3A, SEC31A, SLC26A6, ASCC2, LMLN, NSDHL, PPP1R21, ZBTB34, TSN, ELP4, DCTN3, GARS1, TP53BP2, RHOT2, MAPK9, SPRY4, TAF11, LOC100506207, CAB39, ZNF322, ZNF765, PEMT, RNF26, MRPL47, LIG4,
EPG5, RAB11FIP1, NOCT, SUMF2, CPEB4, LRCH3, TCFL5, IDS, FKBP1A-SDCBP2, NUP210, CTSD, CSGALNACT2, UBE3D, RPS29, DDX52, MRPS10, NDUFV3, SPATA24, COPE, MAK16, ZNF212, DGCR6L, MSRB1, EZH2, ABCB10,
GAN, SPIN1, BAIAP2, RPS16, BORCS8, WIPI2, PDSS2, CFAP61, GIMAP1, PAPOLA, RPAP1, CEP41, SLC67A2, ACOT9, GINS1, SYCE2, ZNF256, HAUS3, WDR26, ABCF2, SETDB1, RPL21P28, IAH1, CAMKMT, SMIM15,
SMG8, BECN1, QSER1, TPST1, IL15, SH3GLB1, TMEM106B, SLC38A9, DDA1, TAF5L, EIF3B, POMZP3, TTYH2, ATP5MF, GLOD4, MRPL49, ACRBP, RSAD1, ZNF700, LOC93622, ZNF433, TRIM25, HMBOX1, CYP2U1, ECSIT,
MIR658, MNAT1, PLRG1, ETV3, GOLPH3, NXT1, ALKBH2, N4BP2, CCDC66, SNRPE, PHF2, MRPL39, CANT1, HAUS2, STRADB, PET117, GOLGA4, FBXO43, PGBD1, SH3KBP1, NUFIP2, VAMP5, UBLCP1, NDUFAF1, WDR83OS,
TRAPPC13, ZSCAN23, WDR54, ATG16L2, WDR20, PPP4R2, POLR1F, NF1, ZNF438, TMEM53, SELENOW, R3HCC1, PRPF18, ABCD4, NUP133, TRIAP1, LRRC75B, TATDN3, SYS1-DBNDD2, BRI3, NUDCD1, EBP, FCGR2C, MVD, MMAB,
YWHAB, UBA3, TMF1, BMS1P4, CENPE, GON7, FAM111A, DTYMK, HSD17B11, PGPEP1, PNN, ABHD17A, NAA35, RFC1, RIT1, CHAF1B, RCN2, SLX4, ZMYM1, ZNF566, LRIG2, APPL2, ESYT2, GLMP, G2E3,
COA1, PHKG2, SLC10A3, NTHL1, GMCL1, ZFPL1, ZNF76, TUFT1, RPLP0, ZSCAN9, SLC7A6OS, AHSA1, RGS5, NSMF, MIS18A, BLNK, VCL, NARF, PNPO, NUF2, HNRNPA1, PPM1D, SENP1, SREK1IP1, NCAPG,
LOC100131067, CFAP68, GUSB, ZNF43, SESN2, WARS2, SPG21, DROSHA, PRPF3, PSMB7, ANAPC7, EIF2B1, NACC1, FSD1L, TRMT61A, GRAMD1A, PSMA2, RNMT, SLC30A9, NOL11, RTL8C, TMEM117, MYLK-AS1, BBS4, AK2,
SUFU, DUS1L, RAD54B, TBK1, HACL1, HS1BP3, ERP44, EFCAB14, KLHL24, FRMD6-AS1, DHRS1, OTUD3, PEX26, WDR7, PRELID3B, G3BP2, SCAF4, CDK5RAP3, FAM219A, KLC4, PLEKHM1P1, CFAP36, EXOSC3, IFI44, LOC100132774,
LOC340544, NOP58, FBXO45, PGGHG, NOD1, PPP1R7, CHD8, MOCS2, DDX10, PSMD7, GXYLT1, BIN3, ANKRD31, SLC9B1, PPP3CA, IER5L, MED1, IDH3G, POLA2, ITGB1BP1, LINC-PINT, KCTD5, CLCN5, MRPS12, DDX23,
FUBP1, CCDC136, CLYBL, DPH3, ACP5, PLD2, FAM91A1, LOC401397, TTC4, EFNA4, ACAD10, ADPRM, CHD2, TMEM67, MTERF1, ABHD8, ATP6V0A1, MIR21, PKN1, COMMD9, YBX1, SRXN1, CNNM4, ERH, XRRA1,
VCPKMT, MANEA, GCDH, SDHAP2, CNR2, BIK, DMAC2L, MRPL28, METTL2A, ITGB1, PPFIBP1, RCL1, SPSB1, PUF60, ZNF592, CPSF1, GNRHR2, HELLS, GAPVD1, PDZD8, PPOX, CENPK, ZNF519, ABHD10, GTF2H3,
WDR76, TCEAL4, DNAAF8, IKZF5, GORAB, NAA38, SAP30BP, VASN, STYX, TELO2, ZNF277, GLYR1, MIR423, LRRC27, PKD1, SPTLC2, NUDT16, FAM149B1, GRPEL1, COX6B1, RNU5D-1, TMEM9B, BAK1, NUDT9, MED10,
AP5M1, MIMS1, CEP85L, RABL3, OSTC, ERI3, PTDSS2, SMARCA4, FBXO24, MAFK, LOC388152, KDM4B, SH3GLB2, MYNN, LOC100507600, HMGN2, RPA2, TAF13, MAP2K7, TIRAP, DHX38, SBF2, HSPA9, STYXL1, SLC50A1,
GNPAT, EEF1D, AP5S1, ZC3HC1, DGKQ, ANKFY1, ABCF3, CNOT10, SSRP1, URM1, MRPL30, MED23, ERMAP, ATP5PD, COQ5, RALBP1, MRTFA, RBM15B, STIMATE, NCKIPSD, COG6, ORAI3, PRMT7, NAT9, GPAM,
CCNT1, DHX58, ECHDC2, CATSPERE, GRPEL2, ATRIP, DLST, MAD2L1, DECR1, ZC3H15, C21orf91, TTC32, MIR2110, MED12, MOB3A, LINC00240, FBL, IKBIP, SMC5, TECR, ZNF321P, TAF1A, NUP214, CCDC15, SELENOT,
CCDC71, HERPUD2, PACC1, SH2D2A, HGS, ZNF174, NUB1, PPFIA1, SIRT2, SMARCD1, CSPP1, IFT56, ASB6, TMX3, ZNF585B, ADCK2, SURF2, CCDC102A, DGUOK, EFHD2, PLCXD2, KIF4A, PBK, HAX1, SEC22B,
GON4L, DOLPP1, TFG, ADAM17, BRCC3, ACTR5, ZNF251, NDUFA3, ZCCHC4, TBCE, FBXO11, TK1, CYC1, KBTBD4, TANC1, NOP2, ARRDC1-AS1, C15orf40, MSL3, NICOL1, RNF166, SNURF, SDHAP1, IFT22, NAPB,
ZNF275, STAT2, ZNF226, CAMK4, LARGE1, LOC339803, MTRR, PKN2, SAXO6, ESAM, RAD9A, GAK, PLAGL2, DNAJB1, CABYR, THADA, FLJ30679, THAP4, RPAIN, MAGOHB, GPATCH2, PFDN1, RTCA, IFT88, UBAP2,
NAP1L5, ADAM15, EXOC4, ATG16L1, RNF169, COG3, TBC1D15, TMEM14A, LRRC40, POM121, ESF1, LRRIQ3, SUPT16H, METTL5, LINC00235, KRCC1, KLHL17, CPNE2, C5orf34, HES6, MON1B, RSU1, ZNHIT6, UQCRQ, CPTP,
CEP20, SLAMF7, RTF2, COX14, GNAS-AS1, RAD51C, EIF3H, PALS1, FANCA, CNIH4, MALSU1, ZKSCAN7, PIK3R4, ZNF92, WDR35, ZC3H7B, DDX59, TRIP11, CAT, H2AC13, ADPGK, LRRC58, NDUFAB1, ATG4D, SMURF1,
FBXL18, TMA7, MRPL33, OCIAD2, BRD10, IFI6, OAZ1, LOC401588, BTF3, TP53TG1, XIST, PSMA6, SNX29, ATP5PO, PMEL, ALG3, ALG11, LOC100133991, XRCC2, CHERP, KCTD13, FPGT-TNNI3K, SORD, KAT2A, DBF4B,
TNFAIP8, SNORD53, C1D, MPST, SRP9, PJA2, KAT7, UBXN1, AMPD2, ANO9, PRMT5, IL12RB1, DNTTIP1, SRSF11, AMZ2, RHOV, NSMCE1, DIAPH3, NCEH1, RSL1D1, VCF2, PRICKLE3, TTC21A, OAT, ERCC1,
LOC145216, TMEM106A, IFRD2, NUP160, ADK, TMC8, UAP1, LAMTOR3, LRRC57, SNHG10, ABHD5, CRNDE, SRPK1, ADM, DISP1, CISD2, CACNB1, BRPF3, CEP55, RPP38-DT, METTL25, KLC1, LIN54, TDP2, ATG14,
PAICS, RGS10, MAGT1, UBE2K, COASY, ECI2, ANXA11, LIAS, COPS9, BORCS8-MEF2B, APLP2, TTC1, E4F1, SRSF10, ITGB3BP, UBE4A, PAN2, USPL1, EXO5, WBP2NL, NEMP1, GSPT2, IRAK1, FAU, JPX,
EEF1AKMT2, IRAG2, OGG1, TMEM208, COMMD2, TMEM138, DNAJC25-GNG10, PSMD12, DNAJA3, ZNF771, AIDA, ABCD3, CHMP2B, SOD2, SAFB, PCYT1A, URGCP, ITGAL, SIKE1, STX18, EIF1B, ADRM1, EMC6, RAD54L, PTGER4,
ZNF564, KDM4D, COX7A2L, DCTN5, ATP1B3, LOC100130691, LOC100133091, THOC6, DNLZ, SLC5A6, PMPCB, RAP1A, MON2, IKBKB, TUBA1C, FAM24B-CUZD1, SEPTIN11, KLF5, NFATC2IP, PALB2, UBE2D4, PIGX, ZNF585A, RRP1B, RER1,
AP3B1, GEMIN7, BNIP3, LOC550643, VRK2, SDHAP3, STK24, SAFB2, NAT14, UBE2A, AGPS, LOC100507053, SNORA18, CTSB, OGFOD3, NOP53, LRRC59, NAPRT, CCDC107, SSR3, TTC38, ZSWIM7, GATB, RPL35, ABHD14A-ACY1,
DR1, NDUFS3, DLGAP5, POP5, HES1, ZSCAN12, SLC33A2, HNRNPA1L2, ZNF484, PCCA, DNAJC11, SAMM50, NLRC3, TNFRSF13B, MLXIP, MYO9A, TUBB2A, TCAIM, SLC49A4, CCDC43, EMC4, KIF11, SLTM, PPIE, SLC9A3-OT1,
RNGTT, SLC35F6, EFCAB12, BCL2L13, ASL, ATRN, IGHMBP2, H2BC8, OIP5-AS1, PFKFB3, SP140L, RGS2, OFD1, TSNAX, TUBGCP3, LOC100130275, SUN1, NFRKB, GOLGA5, TMEM177, BROX, CENPO, SLC66A2, RRP15, JMJD7-PLA2G4B,
CRTC1, ATP5MF-PTCD1, HMGN4, EMC7, SNRNP27, STK16, ABT1, ZSCAN21, PRRG4, PLAA, SYAP1, PRPF39, DDX46, ZCCHC10, EIF2S3, RIN3, MTHFD2L, SEMA4F, ZPR1, KIAA0319L, POLR2M, PPP2R3C, VPS4A, OSTM1, ZNF878,
SEPTIN7, RCSD1, ZC3H7A, FAM234A, TRIM56, CHRNA5, GNPDA1, RAMAC, VMP1, BPHL, CMC1, BTBD7, CCDC191, SNORA40, ELOC, TRAIP, CWF19L2, FAM24B, SLC36A1, MRPS17, NISCH, RWDD4, SPRTN, TWNK, AMFR,
DACT1, NRARP, ZMAT2, ESYT1, CYB561D2, CENPW, WDR33, SSU72, MFSD6, ZNF45, HDHD2, SUGP2, TERF2, NUP85, ATP7A, ADARB2, UBE2S, POLDIP3, RTN3, CCDC159, G6PC3, NAP1L4, METTL16, DYNLT3, PSMG1,
PPHLN1, ZNF286A, AGL, ATG101, RUFY4, GTF2H5, SAP30L, INTS12, LOC728739, SKA3, GNAI3, ZNF222, CIP2A, PRR14, NCK1, FBN1, TMED2, L3MBTL2, DCUN1D1, MRPL32, PEPD, JRKL, RPAP2, TIMP1, EXOC2,
DHX37, TOP3B, NUDT16L1, LRRC8A, LUZP1, DARS2, ASB8, STEEP1, LOC729176, UBE2T, MTERF2, POMK, TMEM126A, RETREG1, CTU2, EHHADH, SSR2, FANCC, BTK, ARHGAP10, SUV39H2, ZNF286B, PPP4R3A, CDC25A, RNF123,
MTMR14, OTUD6B, ACYP1, ZNF512, LOC253039, NSA2, TMEM203, EXO1, SLBP, BEND6, SLC4A2, CFAP20DC, CDK2, RTN4IP1, MRPS23, TMEM258, LOC285972, OSTF1, ABHD11, SCAF1, SLC16A9, TFIP11, TRIM44, PAG1, HIGD2B,
PTPN18, XPO5, AZIN2, RANGAP1, MSANTD3, KCNK5, BRD3, IGFLR1, CHCHD1, THOC2, POLR2L, NT5C3A, CCDC57, STX16, ZC3H18, CNTROB, DLL4, ZCCHC7, ZNF528, GLT8D1, NOLC1, LOC100507250, DNAJC25, SMAD4, RBM33,
RINT1, KNTC1, RIDA, RNPEPL1, HTATSF1, CCDC121, TRAF3IP2-AS1, PSME3, VSIR, COCH, ATP6V1F, MAML1, PSMD9, RBM27, NANP, EIF3I, BCAS2, VPS26A, GNB1, DNAJC16, CDAN1, CBX6, ZCCHC9, ARPC1A, TMEM273,
FYRD1, DSCC1, STX4, MIR2861, SQOR, GORASP1, LOC729852, ANTKMT, LOC100134713, MCFD2, SLC38A6, SPRYD7, RASSF7, KLHL2, TNRC6B, CPSF2, ARSK, ZNF844, RAB5C, GNPTAB, ZMAT1, WDPCP, SLC25A16, SMAD5, NOTCH2NLA,
COPZ1, USP32, THYN1, LRRC24, MRPL9, ASAH2B, MBNL2, MAPK1, PHF20L1, ECHDC1, HEATR1, EYA3, SGTA, ARID4B, SMYD2, CISD1, SYNJ1, TPR, HMCES, TWF2, TMEM120A, LOC100505826, ZNF468, CDC37, JMJD7,
ATP6V1G1, ZNF501, DCAF12, SLC10A7, NFE2L1, SHISA3, SMG9, MARCHF7, SNORD33, VNN2, MIR3615, TAB3, SH3BGR, APOOL, NDUFB6, C1QBP, PIGH, RWDD2A, SUDS3, SMDT1, EIF4A3, MCAT, H2AC14, PABIR3, DTL,
LOC100131234, ZNF749, FARP2, UBE4B, MDN1, ZNF780B, FBF1, MCMDC2, TUBB6, POLR2F, PHLDA3, SAR1B, RBM28, BAZ1B, DNAJC13, C12orf60, TOMM5, SLC38A10, MELK, DRG1, ZNF213, NAGK, FANCG, ZDHHC18, CPLANE2,
HSBP1, SLC37A3, MCRS1, THG1L, ZBED8L, AIRIM, VDAC3, POR, BZW2, NDOR1, RSRC2, FAN1, ATF7IP, ZNF548, PMS2P3, PIGM, NELFA, TTF1, AASDH, GGT7, DTD2, MSH2, USP39, PRIM2, ANAPC4,
RRP1, SGO2, DTWD2, SMIM26, LOC100507217, TMEM150A, TIMM10B, EMC2, MTRF1L, C1GALT1, BPNT1, TIMM17A, NAPA, NOL10, SCO1, FBXL5, ALAD, PATL1, PSTPIP2, STAT5B, OASL, TPCN2, COPS4, ATG4C, PLK1,
RECQL5, TMEM18, MIS18BP1, CCL5, PSMB8, CTNNB1, POGLUT1, NOC4L, EXOSC4, RNU5E-1, FNIP1, NDUFA12, POLR2G, CEACAM21, TOP6BL, ZCRB1, UTP14A, TP73, CCDC82, SMURF2, EEIG1, ACAD11, ABTB2, EXOSC1, SPAST,
SPICE1, MRPS18A, MEA1, ARMC1, GADD45G, HSD17B10, SCAND2P, NIFK, NDUFB9, C9orf78, IRF8, RPS6KA4, NSUN6, ZBTB3, ZNF14, SOCS3, AGPAT4, ADAM23, LOC148189, ABCD2, EXOSC2, ZNF211, ALDH4A1, NSMCE2, MRPS27,
PFKL, RAB1A, PACS2, POLR2B, USP25, UBXN7, ZNF512B, ILF2, CDC73, BCLAF1, DPAGT1, CASP4, LOC100506844, RALA, PRPSAP2, SP3, UBE2Q2P2, CSTF3, DCBLD2, TOR1AIP2, ZNF696, SLC12A9, UQCC6, ACAT1, UBE2W,
TERF1, GAA, AQR, ZNF823, RRAGD, KLHL20, XKR8, STAG3L2, PILRB, ZNF346, SEC22A, KIAA1958, KATNIP, CIB2, IDH3A, ING3, TMEM214, DNAJC9-AS1, RRN3, RSL24D1, MIR639, YAE1, RHBDD1, RNF185, ZNF684,
LAS1L, MRPS9, NRBP2, ZNF273, ATP6V1E1, CDKN2AIP, ZNF281, MYL12B, TXN, RPL18A, AP2M1, CIAO3, ERLEC1, TUBGCP6, ZNF717, SZT2, GTF2H2C_2, NARS1, PFDN5, MED6, ERBB2, BSCL2, PIGT, ZNF805, RMND5B,
ZNF687, LOC255512, WAS, DLG5, AP3S1, FAM86HP, TRIM68, PPDPF, SLC30A1, ZHX2, RAB23, SNAI1, ZYX, GPSM2, GGACT, CYS1, CFAP410, SERGEF, POLR2J2, UBOX5, ABCC4, CDC25C, ZNF621, MECR, FPGT,
GLTP, SHB, RAD21-AS1, UTP20, RUFY1, UCK1, ZNF510, NXF1, ATP5F1E, QRSL1, TUFM, PSAT1, LOC100288846, CTNNBL1, METTL2B, CIAO2B, BCL7C, RASSF1, FASTKD5, PITPNA, GTF2B, ARMC6, APOL1, HSPA4, CTDSPL2,
PSMD3, MAPKBP1, FAHD2A, NLRP1, BBS1, RHBDD2, TLE4, FGF14-IT1, PCYT2, TMEM184C, NMD3, HINT2, ZBTB4, TRAPPC4, MIR4767, PCNP, NAA30, SPPL2A, RPL3, SMU1, FAM120B, SGPP2, NUMB, SMPD1, MIR611,
RPRD1B, RAB33B, SHMT1, PLA2G12A, TAOK3, MRPL58, ZNF615, NGLY1, HPRT1, APRT, GPS1, UBE3C, NDE1, CARD16, P3H1, GET1, PARP16, HMGCL, SLC35D2, TOGARAM1, PWP2, DCAF15, CYB5R5, ZNF875, MRPS31,
KLHL42, CEP68, UQCRC1, PIAS2, LDB1, PCMTD2, ANKRD27, ACSF3, ZNF227, LOC100129858, SLC25A4, SNRNP48, GALNT11, BCAT2, DESI1, SBNO2, APIP, KRIT1, DGCR2, CEBPD, LOC100507501, SASS6, MIR3960, C15orf61, LOC100287015,
RPAP3, SS18, TSNAX-DISC1, ITPA, TOMM7, DNAJA1, RPL23AP7, TTC14, COMMD4, HEATR5A, CYCS, FOXRED2, KLF2, DHCR7, MRM3, UPF1, WWP2, RANBP2, ANKS1A, LOC100505687, PRPF4, CLDND1, IFFO1, POLG, RNF139,
RBM42, ATP6AP1, DLG4, PROSER3, FBXL3, SMIM11, ZNG1C, SPTLC1, TMEM167A, SUPT3H, CTR9, LRG1, TYW1, MIR4707, GET3, CENPC, MIX23, LOC400604, FANCM, PATJ, C5orf15, INPP5K, GTF2IRD1, NCKAP1L, MRPL2,
PDCL3, CRBN, FRS2, CDC26, NDUFV1, ATR, SEC23A, PEX11G, EIF3D, PAK4, ATAD1, SNAPC3, ASH2L, ABHD14A, CLUHP3, UGDH, ENPP4, VPS4B, RPUSD4, IFT70B, ZNF788P, TEX9, SLC25A46, SNORA7B, SLC22A5,
RINL, LPCAT3, ING5, HSPBAP1, KIFAP3, PURPL, MCMBP, PDK1, COQ9, MRPL52, CAPN7, SRP14, UFM1, MBIP, H3P6, SPRYD4, SNORD80, GPR63, KLHL26, EDC4, METTL3, ATP2A3, HECTD4, MAP3K14, MICU1,
MOCS3, RRP36, CNOT7, VPS53, LRRC8B, RHOH, HPS1, SIN3B, ACER3, IGF2R, H2BC11, MYL9, AVEN, NEK4, ULK1, EDRF1, MCPH1, XRCC3, ATP5MK, ZNF304, MSL1, PAXX, PEX11B, RPL39L, DGKE,
TRIP4, ZNF28, NPC1, KIAA1143, HPS3, RIC3, NELFB, H6PD, PSMA4, SLC25A44, INTS1, C6orf89, TPRKB, STK38, SKIC3, MSMO1, LOC728730, DDX39A, UBA7, UNC119, TRMT10C, SLC18B1, FOXN3, STXBP4, NEU3,
MRM1, UMODL1, PDLIM5, SPCS2, KIF2C, NEK2, EBLN3P, UBE2E2, SMYD4, NABP2, CCZ1, WDR1, LAX1, INTS3, SARM1, PKIA, SLC35G1, ZNF8, ACTN4, GARRE1, CCDC88B, MARCHF5, OSBPL7, ZNF619, GOLGA8B,
LRWD1, LOC284385, MAP3K13, PBX3, CAMK2D, RETSAT, LIMK2, ZNF517, MIR484, BCL2L2, LOC100128881, RAB4A, LIN7C, CADM1, TBCCD1, ORC3, CCDC124, SNRNP40, TDG, VBP1, TMCO4, CERS5, CES2, MIR4651, SETD2,
PRORSD1P, ERICH1, PHRF1, HNRNPH3, LOC100129961, TOMM22, RBM8A, SGCB, SHLD1, GIN1, H3C4, CHUK, CLMB, CCDC174, BCKDK, GCA, CLEC2D, PARG, EDEM1, ALPK1, GGA2, NOB1, SAR1A, FAM43A, CALCRL,
TMEM185B, RRP7A, ZBTB48, FIGNL1, SDHAF4, DNAJC8, ZFP3, CCS, CYTH4, MAP3K9, MED30, SLIRP, LOC100630918, NIF3L1, ARL2BP, HAUS5, SAAL1, ZNF562, VPS11, HSBP1L1, PHF10, PCED1A, CEBPG, APTX, HMSD,
DENR, MKLN1, NAGA, NABP1, ATP6V0B, SLMO2-ATP5E, TSNARE1, DNAJC5, HSD17B7P2, SERTAD2, GADD45GIP1, WASHC5, BCL2L2-PABPN1, GPD1L, DPH5, RNPC3, RLF, KRABD4, CASP2, CEP104, CCT3, RDM1, SLC37A2, HNRNPA2B1, DESI2,
SPHK2, PSMC3, SNORA80E, ZNF264, DECR2, LTN1, FBXO39, SUPT5H, ZFP41, VPS39, PIGA, PGAP2, LOC283481, AP1B1, HNRNPH1, CASC3, LOC100289361, METTL14, NHERF1, CCNQ, RBIS, ARHGAP18, MRPL45, LMTK2, DRC4,
FKBPL, ITM2C, GSTM1, SNHG32, CCDC77, PIP4K2C, PAPSS1, LOC645212, EPB41L2, FOXJ2, PAQR3, COX20, MCM8, ZNF426, NDUFAF7, LHFPL1, HEATR5B, FKBP7, RRM2B, TATDN1, SHKBP1, NDUFA5, PPP2R1B, IQCB1, GUCD1,
METTL6, XTBD1, NDUFA7, TRAPPC2L, PHPT1, PLEKHA2, AP1S3, ANKRD49, DDX51, TOR1A, DCAF5, RTL8A, POLR2D, COA6, ZNF610, KRTCAP2, STXBP1, CHCHD3, BBS10, AURKAIP1, ZNF622, UBA52, POC1A, EFR3B, UGGT1,
RNF115, AFF4, NDUFB5, LYST, PECR, CCDC32, TMEM91, MRTFB, ARFGEF1, CYP4V2, PRPF19, NEMF, CFAP20, NOSIP, YIPF1, UROS, CCNA2, POLDIP2, ZNF491, SPRED2, RANBP3, MRS2, PARK7, CDC40, DZANK1,
LOC728024, IDE, CLEC16A, MOV10, RPL22, DENND1C, MARCHF6, CHCHD2, TIAL1, AAMP, PLCG1, LRRC61, GPX7, KLF12, FBXW8, PPP2R3B, PLBD2, PTPDC1, SNU13, PEX3, TMEM8B, WNT10A, KLHL6, ALKBH3, TACO1,
SCAP, PFKM, TUBB4B, HLA-DRB5, DAGLB, LOC155060, TIMMDC1, OAZ2, TIMM29, DFFB, ALAS1, ZNF571, C8orf82, HCFC2, SEMA6A, MRPL37, RAB11FIP2, SEPTIN7P9, PREX1, ARHGEF39, USP21, TEX30, MTARC2, ITPR1, TTC27,
C11ORF48, GMNN, MAP1LC3B, HOOK3, EDEM3, UBR7, MAP1S, SEMA4C, FLJ33065, JRK, WASHC2C, PEX14, TIMM44, ZC3H10, ELAC2, MIA3, ZNF234, EBPL, LARS1, POLR3A, CEP78, TLR6, ZNF846, LEPROTL1, ATP6V0A2,
HBS1L, NDUFS8, PXK, MCTS2, ZNF764, AMDHD2, RABEPK, TRAPPC8, THAP9, ZNF445, KNL1, ZNF3, TSPYL5, LUC7L3, ACP2, SUOX, ABCB7, DDX17, LYAR, RPIA, NENF, SNORA74A, QARS, PSMC6, SPATA2,
SH2B3, SLC8B1, UBA6-DT, TTC28-AS1, STK4, WDCP, DCUN1D2, MRPL38, ZBED5, APOBEC3C, YWHAG, PYCR2, RELL1, SHPK, OAS3, RAB9A, ELP5, ORMDL2, ZNF791, GPAA1, UQCRB, PGS1, CTNNA1, PIP5K1C, GLIPR2,
HILPDA, CD52, MIR4657, SWI5, PLK3, METTL9, RPL12, CDIN1, MED4, ZNF440, FAM168B, LRPPRC, C22orf23, SPIN2B, FLAD1, GTPBP4, FCRLA, RNF8, ZNF529, NHLRC4, ZNF559-ZNF177, AP3M2, ANKRD34A, UTP18, MAN2B2,
PCGF3, STOM, CCT6A3P, FAM162A, RNF187, GLRX3, PSAP, RAB11B, TLCD3A, STAU2, HELZ, LOC100507589, ZNF815P, MFSD12, DBT, TBC1D13, RNF181, CMPK2, CD86, ZNF614, WDR55, FBXO30, RHOA, NRDC, SHQ1,
WASHC2A, RBSN, TRAPPC3, GLUD1, YIPF2, DNAJC10, CCDC62, ZNF442, EIF3E, TUBG2, NUFIP1, ALS2, RNF114, DPF2, RBMX2, ZNF799, COMMD1, MRPS26, UNC50, TJAP1, TASP1, TNPO2, A1BG, ZNF121, SIGMAR1,
RARS2, C2orf68, ERLIN1, MEGF8, CSTPP1, KIF14, LOC100507266, CUTC, TSR2, GPN3, CNEP1R1, SSBP1, LYL1, H2AC7, KIAA1586, RPS15, AP1M1, BMPR2, FRAT2, BPTF, MED21, NOP56, ZNF586, FAM227B, SNORA8,
CSTB, NARS2, DSN1, TMEM135, RAB8A, H2AZ2, IFNGR2, ANKRD10, TRMT5, ZNF582, DNA2, SETD3, MRPL10, SLC39A9, HSD17B7, POLR1C, HSCB, PDIA4, ANKRD54, RRP7BP, SCARB2, FEN1, EXOC7, GOSR2, ASPH,
ZNF41, MAFB, SERPINB1, STK36, ARF3, ANKRD16, BCKDHA, RND1, BAG1, HMGA1, ZNF44, TIGAR, METAP2, DHDDS, CBFA2T2, COP1, LOC100505681, CIRSR, DGCR8, CEP85, CDK11A, PPP6R2, HNRNPR, NPHP1, TYW2,
CUL9, SLC35A4, RIOK1, TBC1D8, ZNF91, TMTC4, OTUD7B, FAM229B, ZFP82, EOGT, PITHD1, METRN, PICK1, IFNAR1, COA4, LTA4H, PI4KA, KBTBD6, SDC4, RHOF, NOL6, LOC100130855, ABCA3, LOC100128164, ATP1A1-AS1,
MOAP1, CAMTA2, RAB28, ST6GALNAC6, VAMP2, MED9, SKA1, ISOC2, RIC8B, NR1H2, RBM22, SCPEP1, WDR18, DPY19L2P2, LOC401431, ZNF843, GGCT, THOC5, GOLT1B, SART1, TOLLIP, MSI2, H2BC18, LOC100505738, ADAT2,
E2F7, LOC100507299, ZNF180, TYW1B, FANCD2, STIMATE-MUSTN1, ZFHX2, RNASET2, KPTN, SNRPA, RANBP10, CABIN1, C16orf95, FAM32A, H3-3A, RMI2, PARL, SLC20A1, COPB2, MED8, ZDHHC13, WDR5B, TPP2, FAM171B, SNX27,
CDK11B, CFAP53, LENG8, STT3B, SCRN3, CYTH3, RTP4, NIBAN3, RNF213, C11orf58, BTBD10, UBE2J1, AXIN1, ALG2, TMUB2, KCTD11, FOSB, SNX14, TOMM40L, GGCX, EIF2AK2, AKAP13, LRRC47, MYO6, YBEY,
EDEM2, CCNG2, MEAF6, CDKL5, DIDO1, DRG2, FKBP3, RECQL4, SURF4, HADH, PCDHGC3, ZNF674, NUP43, RAB2B

Gene set: POLR2A GM12892 hg19
